# VOXTALISIB

Organism: Homo sapiens
Source: DGIdb

Targets (16):
- MTOR (mechanistic target of rapamycin kinase): inhibitor; ChEMBL, MyCancerGenome, TTD
- PIK3C2A (phosphatidylinositol-4-phosphate 3-kinase catalytic subunit type 2 alpha): inhibitor; MyCancerGenome
- PIK3C2B (phosphatidylinositol-4-phosphate 3-kinase catalytic subunit type 2 beta): inhibitor; MyCancerGenome
- PIK3C2G (phosphatidylinositol-4-phosphate 3-kinase catalytic subunit type 2 gamma): inhibitor; MyCancerGenome
- PIK3C3 (phosphatidylinositol 3-kinase catalytic subunit type 3): inhibitor; MyCancerGenome
- PIK3CA (phosphatidylinositol-4,5-bisphosphate 3-kinase catalytic subunit alpha): inhibitor; ChEMBL, JAX-CKB, MyCancerGenome
- PIK3CB (phosphatidylinositol-4,5-bisphosphate 3-kinase catalytic subunit beta): inhibitor; ChEMBL, MyCancerGenome
- PIK3CD (phosphatidylinositol-4,5-bisphosphate 3-kinase catalytic subunit delta): inhibitor; ChEMBL, MyCancerGenome
- PIK3CG (phosphatidylinositol-4,5-bisphosphate 3-kinase catalytic subunit gamma): inhibitor; ChEMBL, MyCancerGenome, TTD
- PIK3R1 (phosphoinositide-3-kinase regulatory subunit 1): inhibitor; ChEMBL, MyCancerGenome
- PIK3R2 (phosphoinositide-3-kinase regulatory subunit 2): inhibitor; ChEMBL, MyCancerGenome
- PIK3R3 (phosphoinositide-3-kinase regulatory subunit 3): inhibitor; ChEMBL, MyCancerGenome
- PIK3R4 (phosphoinositide-3-kinase regulatory subunit 4): inhibitor; MyCancerGenome
- PIK3R5 (phosphoinositide-3-kinase regulatory subunit 5): inhibitor; ChEMBL, MyCancerGenome
- PIK3R6 (phosphoinositide-3-kinase regulatory subunit 6): inhibitor; MyCancerGenome
- PTEN (phosphatase and tensin homolog): JAX-CKB
